Pancreatic cell, Pancreas
Homo sapiens, singleCellBase

Subtypes: Pancreatic ductal cells
Papers: A Human Pluripotent Stem Cell-based Platform to Study SARS-CoV-2 Tropism and Model Virus Infection in Human Cells and Organoids | Integrating microarray-based spatial transcriptomics and single-cell RNA-seq reveals tissue architecture in pancreatic ductal adenocarcinomas
Tissue: Pancreas

Markers, PMID 32579880 (9):
- COL1A1 (collagen type I alpha 1 chain)
- GCG (glucagon)
- INS (insulin)
- KRT19 (keratin 19)
- PECAM1 (platelet and endothelial cell adhesion molecule 1)
- PPY (pancreatic polypeptide)
- PRSS1 (serine protease 1)
- SST (somatostatin)
- TYROBP (transmembrane immune signaling adaptor TYROBP)

Markers, PMID 31932730 (1):
- KRT19 (keratin 19)
